twist1
Homo sapiens, Harmonizome dataset GeneRIF Biological Term Annotations

twist family bHLH transcription factor 1. Basic helix-loop-helix (bHLH) transcription factors have been implicated in cell lineage determination and differentiation. The protein encoded by this gene is a bHLH transcription factor and shares similarity with another bHLH transcription factor, Dermo1. The strongest expression of this mRNA is in placental tissue; in adults, mesodermally derived tissues express this mRNA preferentially. Mutations in this gene have been found in patients with Saethre-Chotzen syndrome. [provided by RefSeq, Jul 2008] (NCBI Entrez Gene Database, 7291)

Set type: biological term
Association: gene-biological term associations from literature-supported statements describing functions of genes
Measurement: association by literature curation

Genes (82):
- NTRK1 (neurotrophic receptor tyrosine kinase 1)
- SNAI1 (snail family transcriptional repressor 1)
- MIR199A2 (microRNA 199a-2)
- NCOA1 (nuclear receptor coactivator 1)
- TRIM29 (tripartite motif containing 29)
- BMI1 (BMI1 proto-oncogene, polycomb ring finger)
- FGF2 (fibroblast growth factor 2)
- EFNA4 (ephrin A4)
- ZNF154 (zinc finger protein 154)
- RASSF1 (Ras association domain family member 1)
- MSX2 (msh homeobox 2)
- ID4 (inhibitor of DNA binding 4)
- MMP2 (matrix metallopeptidase 2)
- MAML1 (mastermind like transcriptional coactivator 1)
- PDGFRA (platelet derived growth factor receptor alpha)
- HIF1A (hypoxia inducible factor 1 subunit alpha)
- KRT19 (keratin 19)
- ID1 (inhibitor of DNA binding 1)
- MIR580 (microRNA 580)
- POU4F2 (POU class 4 homeobox 2)
- SCGB3A1 (secretoglobin family 3A member 1)
- SCGB2A2 (secretoglobin family 2A member 2)
- AR (androgen receptor)
- LTBP1 (latent transforming growth factor beta binding protein 1)
- MIR675 (microRNA 675)
- TIMP1 (TIMP metallopeptidase inhibitor 1)
- TP53 (tumor protein p53)
- ATF4 (activating transcription factor 4)
- IGF1 (insulin like growth factor 1)
- HOXA9 (homeobox A9)
- CXCL8 (C-X-C motif chemokine ligand 8)
- POSTN (periostin)
- STAT3 (signal transducer and activator of transcription 3)
- VIM (vimentin)
- MIR10B (microRNA 10b)
- CDH2 (cadherin 2)
- ESR1 (estrogen receptor 1)
- FOXQ1 (forkhead box Q1)
- DNMT3B (DNA methyltransferase 3 beta)
- CLU (clusterin)
- TWIST2 (twist family bHLH transcription factor 2)
- VEGFA (vascular endothelial growth factor A)
- SOX2 (SRY-box transcription factor 2)
- SQSTM1 (sequestosome 1)
- SNAI2 (snail family transcriptional repressor 2)
- MAPK1 (mitogen-activated protein kinase 1)
- CDH1 (cadherin 1)
- PROX1 (prospero homeobox 1)
- BRMS1 (BRMS1 transcriptional repressor and anoikis regulator)
- SLC22A1 (solute carrier family 22 member 1)
- CTNNB1 (catenin beta 1)
- MIR10A (microRNA 10a)
- BCL2 (BCL2 apoptosis regulator)
- NFKB1 (nuclear factor kappa B subunit 1)
- SOX5 (SRY-box transcription factor 5)
- ARTN (artemin)
- SOX9 (SRY-box transcription factor 9)
- DPP4 (dipeptidyl peptidase 4)
- AKT1 (AKT serine/threonine kinase 1)
- YBX1 (Y-box binding protein 1)
- MMP1 (matrix metallopeptidase 1)
- BHLHE41 (basic helix-loop-helix family member e41)
- EGFR (epidermal growth factor receptor)
- MMP9 (matrix metallopeptidase 9)
- CD24 (CD24 molecule)
- EOMES (eomesodermin)
- CLDN4 (claudin 4)
- ABL1 (ABL proto-oncogene 1, non-receptor tyrosine kinase)
- SRC (SRC proto-oncogene, non-receptor tyrosine kinase)
- CDKN2A (cyclin dependent kinase inhibitor 2A)
- MAPK3 (mitogen-activated protein kinase 3)
- RELA (RELA proto-oncogene, NF-kB subunit)
- HDAC1 (histone deacetylase 1)
- RAC1 (Rac family small GTPase 1)
- TCF12 (transcription factor 12)
- FBXL14 (F-box and leucine rich repeat protein 14)
- NSD2 (nuclear receptor binding SET domain protein 2)
- SMAD3 (SMAD family member 3)
- TWIST1 (twist family bHLH transcription factor 1)
- IL6R (interleukin 6 receptor)
- MIR214 (microRNA 214)
- KLF17 (KLF transcription factor 17)
